# ZNF799 (zinc finger protein 799)

Organism: Homo sapiens
Source: ChEA3 tissue library, heart
Content: genes co-expressed with the factor in samples of this tissue

Co-expressed genes (300):
SLX4IP, WDR35, MSL2, ZNF852, MTPAP, SUV39H2, SETD2, ZNF623, REST, LATS1, ARID2, WAPL, INTS2, RBL1, KIAA1143, ZNF660, RELCH, LIN54, GEN1, ERI2, MAPK8, ICE2, ICE1, SLFN12L, CRNKL1,
RNF168, ZNF708, DMTF1, TNKS, VEZT, MED17, ZNF776, ZNF107, RNF152, CYP1A2, LRP6, PDS5B, NUP153, ZSCAN12, NIPBL, TJP1, TTC17, ZNF138, ANGEL2, CENPC, ZNF606, CCNT2, NUP155, PDZD8, ZNF644,
ZNF518B, AASDH, SENP5, ZDHHC15, DCLRE1A, ZNF426, UBN2, ZNF480, MPHOSPH9, MLH3, QSER1, RAPGEF6, TBC1D31, BTBD7, ZFP62, RUFY2, ZNF577, SACM1L, ZBTB6, FAM135A, WDR20, AHCTF1, NR2C2, PWWP2A, KANSL1,
PALS1, CNOT4, EMSY, PRR14L, FZD4, DENND11, ERCC6L2, SRFBP1, DICER1, ZSCAN9, SEC24B, PIBF1, UTP20, SAXO6, PIK3C3, CEP95, ZBTB33, DUSP11, ZNF678, ZNF207, DDX18, ATF2, ZNF124, ZNF254, ITCH,
TBC1D32, FBXO34, TOPBP1, LIFR, PPP4R3A, DDHD1, WDR19, EPC2, SP1, ZNF451, MKLN1, EBLN2, BAZ1B, GPBP1, MDM4, ARMC8, RANBP2, POFUT3, ZNF551, RARB, ZFX, RTTN, RP11-157K17.5, ZNF134, MTRFR,
ZNF43, VEZF1, BCLAF1, DCAF17, ZMYM1, JMJD1C, SMAD5, SPATA7, PAN3, PAPOLG, RNGTT, ZMYM5, SYNRG, TLK2, ELF2, ZNF429, ZNF35, SELENOI, MCM8, TEFM, BPNT2, CHD6, CDH12P2, ZNF721, RUFY3,
OTUD4, EIF4G2, NCBP1, TRMT11, RBM26, ZDBF2, ZNF792, HIVEP1, ANKRD17, RBAK, ZNF507, MIER3, S100PBP, GUF1, ZBTB34, ATPSCKMT, SF3B1, POU2F1, MARCHF6, MEIOC, TAF2, ZNF85, TAF9B, RP11-437B10.1, ESCO1,
RP11-526D8.11, GPATCH2, RNF38, RBM27, ADAM22, BRAF, MANEA, USP45, FRS2, TPP2, NUP58, MRPL42, ZBTB24, U2SURP, TMED8, TNRC6C, TOPORS, PIK3R4, SLC60A2, ZFYVE9, WDFY2, ZNF562, GPALPP1, SLC30A6, ZNF614,
UBE4A, ARFGEF1, MORC3, PHF20, ZSCAN25, ATAD2B, ZSCAN29, HACE1, FOXJ3, ZNF737, DDX52, XRCC2, SMAD2, SMARCAD1, MAGI3, LMBR1, ZNF236, BDP1, SPATA6, SOCS4, ZNF445, GVQW1, AGO3, SKIL, DYRK1A,
WDR5B, AKAP11, MED13, CNOT1, TRIM33, MRTFB, ZNF510, MLLT10, RNF111, MDH1B, APAF1, CSPP1, ADGRL2, RAB2B, PKP4, CCDC77, THAP12, WFDC12, ZNF430, PGBD2, TNRC6A, NRIP1, NUP98, KMT5B, TBC1D5,
GSTCD, NUFIP2, MED23, ATP6V0A2, YOD1, ZNF33A, SCYL3, OTULIN, ZNF184, DDX6, ZBTB21, ZSCAN26, RP11-213G2.3, CEP350, DENND4C, ANAPC1, ZDHHC17, ABI2, NBN, FUBP1, RBSN, GRK4, CDKAL1, PAXIP1, ZNF14,
TEAD1, AGO1, NPAT, NAPB, RAD51B, ZNF587, ARL13B, ZFR, RFX3, ZMYM4, GORAB, KANSL2, CDK13, PRMT3, KLHL15, ZNF594, RP11-75A9.3, NR2C1, TNRC6B, OTUD3, ZNF543, STAG1, NOL9, TMEM33, SENP1
